microRNA set: plasma membrane raft (GO:0044853)
Species: Mus musculus
Database: miEAA, GO Annotations indirect mature

microRNAs (85):
mmu-let-7b-5p mmu-miR-1187 mmu-miR-1192 mmu-miR-1195 mmu-miR-1198-5p mmu-miR-124-3p mmu-miR-128-3p mmu-miR-130a-3p mmu-miR-130b-3p mmu-miR-136-5p mmu-miR-148a-3p mmu-miR-148b-3p mmu-miR-149-5p mmu-miR-152-3p mmu-miR-15a-5p mmu-miR-17-5p mmu-miR-181a-5p mmu-miR-190a-5p mmu-miR-1912-3p mmu-miR-1958 mmu-miR-19a-3p mmu-miR-19b-3p mmu-miR-207 mmu-miR-210-3p mmu-miR-223-3p
mmu-miR-297a-5p mmu-miR-297b-5p mmu-miR-297c-5p mmu-miR-29a-3p mmu-miR-29b-3p mmu-miR-29c-3p mmu-miR-301a-3p mmu-miR-301b-3p mmu-miR-3065-5p mmu-miR-3078-5p mmu-miR-3089-5p mmu-miR-30e-5p mmu-miR-324-3p mmu-miR-327 mmu-miR-340-5p mmu-miR-342-3p mmu-miR-343 mmu-miR-344d-3p mmu-miR-344e-3p mmu-miR-3473c mmu-miR-34a-5p mmu-miR-3572-3p mmu-miR-362-5p mmu-miR-377-3p mmu-miR-3964
mmu-miR-410-3p mmu-miR-425-5p mmu-miR-466a-5p mmu-miR-466d-5p mmu-miR-466e-5p mmu-miR-466f mmu-miR-466f-3p mmu-miR-466h-5p mmu-miR-466i-5p mmu-miR-466j mmu-miR-466k mmu-miR-466l-5p mmu-miR-466m-5p mmu-miR-466n-5p mmu-miR-466p-5p mmu-miR-466q mmu-miR-467f mmu-miR-495-3p mmu-miR-511-3p mmu-miR-539-5p mmu-miR-541-5p mmu-miR-546 mmu-miR-590-3p mmu-miR-669b-5p mmu-miR-669c-3p
mmu-miR-669f-3p mmu-miR-669m-5p mmu-miR-672-3p mmu-miR-706 mmu-miR-713 mmu-miR-742-3p mmu-miR-743a-3p mmu-miR-743b-3p mmu-miR-7b-5p mmu-miR-9-5p
